leukocyte adhesion to vascular endothelial cell
Homo sapiens, Harmonizome dataset GO Biological Process Annotations 2025

Link: http://amigo.geneontology.org/amigo/term/GO:0061756
Set type: biological process
Association: gene-biological process associations from curated gene annotations
Measurement: association by literature curation

Genes (20):
- ADD2 (adducin 2)
- CX3CR1 (C-X3-C motif chemokine receptor 1)
- GCNT1 (glucosaminyl (N-acetyl) transferase 1)
- GOLPH3 (golgi phosphoprotein 3)
- ITGA4 (integrin subunit alpha 4)
- ITGB1 (integrin subunit beta 1)
- ITGB7 (integrin subunit beta 7)
- JAM2 (junctional adhesion molecule 2)
- LRG1 (leucine rich alpha-2-glycoprotein 1)
- MADCAM1 (mucosal vascular addressin cell adhesion molecule 1)
- PODXL2 (podocalyxin like 2)
- PPP1R9B (protein phosphatase 1 regulatory subunit 9B)
- ROCK1 (Rho associated coiled-coil containing protein kinase 1)
- SELE (selectin E)
- SELENOP (selenoprotein P)
- SELL (selectin L)
- SELPLG (selectin P ligand)
- SLC39A8 (solute carrier family 39 member 8)
- TNF (tumor necrosis factor)
- VCAM1 (vascular cell adhesion molecule 1)
